Organism: Rattus norvegicus
Source: miEAA, miRWalk GO mature

microRNAs (6):
rno-miR-290 rno-miR-132-3p rno-miR-664-3p rno-miR-338-3p rno-miR-125a-5p rno-miR-292-5p

microRNA set: GO0071460 cellular response to cell matrix adhesion
